BAIAP2L2 (Homo sapiens): relations recorded in curated interaction databases

BAIAP2L2 interacts with ABI3 (BioGRID) [PMID 32296183]; FAM9B (BioGRID) [PMID 32296183]; GABPB1 (BioGRID) [PMID 32296183]; GLYCTK (BioGRID) [PMID 32296183]; GRXCR1 (BioGRID) [PMID 32296183]; POLE2 (BioGRID) [PMID 32296183].